Organism: Homo sapiens
Source: MSigDB 2026.2.Hs, Human Phenotype Ontology

Members (25):
CNGB3, FDXR, HLA-A, CNGA3, LAMA1, KIF3B, CLN3, ALDH3A2, RPGRIP1, NRL, CYP4V2, UBAP1L, FSD1L, CFAP418, COL2A1, SLC6A6, PRPH2, PCYT1A, RDH8, SAG, RIMS2, ABCA4, PROM1, ELOVL4, POMGNT1

Set: HP_ABNORMAL_ANTEROPOSTERIOR_RETINA_THICKNESS_ON_OCT
Abnormal anteroposterior retina thickness on OCT. Anteroposterior thickness of the retina outside the limits of normal. This phenotype can be appreciated by retinal optical coherence tomography (OCT). []
Exact source: HP:0020040
